Organism: Gallus gallus
Source: miEAA, miRBase Chromosomes mature

microRNAs (3):
gga-let-7b gga-let-7a-5p gga-let-7a-3p

microRNA set: AADN04003343.1
